BCL6B (BCL6B transcription repressor)
Homo sapiens, ChEA3 tissue library, cervix

Content: genes co-expressed with the factor in samples of this tissue

Co-expressed genes (300):
AMIGO1, NPTX1, GPR37, SCO1, PSEN2, FYN, RP11-573D15.1, SETD6, HOXD11, PCOLCE2, ZDHHC23, PTCD3, IL17RB, ZIC5, STOX2, RSAD1, OVGP1, MAGEA12, IL11RA, GALT, DNAJC6, NEU3, FAM219B, TEX56P, SYPL2,
TSEN54, NSMCE4A, CIAO1, RAB17, HOXC4, COG2, SCN4A, CD70, CSAG4, UST, METAP1D, SRSF2, TRABD2A, EPOR, ZSCAN9, DENND11, DMAP1, ZBTB5, RP11-313M3.1, SUPT7L, ZNF251, ZNF77, BPIFA2, GALNT6, UNC5CL,
INPP5J, ZNF831, TMEM205, SUPV3L1, XBP1, ZNF202, SNAP25, RBM12B, OR1F12P, SLC11A2, FAM229A, PRTG, TCERG1, ECEL1, P2RX5, HOMER2P1, CLTCL1, NFYAP1, MRI1, SLC10A5, ACAD8, RPL18P13, NR1H3, ERCC3, STARD8,
ALG9, TRIM3, PTPN4, ZXDA, KIF2C, SLC43A3, MTERF2, CREBZF, PTGES3L-AARSD1, MCIDAS, PDCD2, ANAPC5, NPY4R, NPRL2, LRP6, RP11-546B8.6, CPSF6, C20orf202, CNTNAP4, CCR9, PCYOX1L, NPY4R2, SLC43A1, HOXD10, ABHD6,
TLL1, SLC25A36, PAGE1, OTOF, WDR35, BTAF1, FNBP4, NAT9, CHRNA9, SFMBT1, HSPB7, ZNF692, MMS19, ADAT2, GBA2, PAN2, UNC5B, IGSF8, LUC7L3, SUGP2, SNX19P3, PEX5, COG1, FBXO43, ATG16L1,
TAF1D, TRIM65, SLC3A2, OR10AD1, ZNF572, RP11-577H5.1, PHB1P9, STIM1, HYAL1, WNT6, ZBED5, EME1, ALG10B, EIF2B4, BPIFB4, ACAD11, PGAP2, GAS2L2, CCT6A2P, AMER1, DPH7, NTAN1P2, ACOT8, ZNF248, RP5-875O13.7,
DRC4, B4GALNT4, ANKRD23, SLC2A11, KLHL11, FANCE, DGKE, POLR1B, PRMT7, FBXO9, NR2C1, TMED4, PAXBP1, DHRS11, LIFR, FAM76B, ISM1, CAMK2G, NXPH4, ZNF300, SH3GL2, PRPF38B, RP11-114F3.5, PDE6C, RNF169,
P3H2, MRE11, HTRA2, PRSS56, DNMT3B, EEF1DP5, KLHL31, SCML2, FUBP1, PTCD2, MAPK4, TTC14, ROR2, MRPS25, GPR158, TAS2R63P, CSPP1, ZBTB26, PDP2, AC090945.1, OTUD3, GNL3, GFOD1, TARBP1, CHRND,
FAM185BP, ARGLU1, NFE2L3P1, RNPC3, ZNF589, MAMDC2, SLC4A7, NUP85, RABGGTB, CCT6A3P, MAT2A, ZNF623, TBATA, PRP4K, MSTO1, ZFP62, FBXO17, PRPF40B, TBC1D3, HPS4, NDUFAF8, MRRF, FZD3, REV1, DNAJC22,
SEMA6D, CMTM4, C1QTNF6, MIR1199, ICAM5, PMS2P3, SCML1, PLIN4, SHOX2, TAMM41, RP11-175P13.3, LGR4, FHIP1B, VAMP1, CDCA7, TSPO2, SLC16A6P1, AC023491.2, LHX4, HOXD4, DMXL1, ZBTB37, QRICH1, ATP2A1, ALPK2,
SRSF11, KLHL15, HSBP1L1, MTARC2, SGK1, TOP3B, TAS2R20, PALMD, PSD2, GSTT1, MRPS5, DCAF8, DDX20, RP11-192M23.1, TLE2, FAM185A, ESPNP, CEBPA, MMP15, PRPF39, RP5-1052I5.2, CTAGE7P, WDR19, RBM6, CBY3,
CTAGE3P, KNTC1, AF277315.13, TLE6, DHRS13, AUH, RAD54L, FAAH2, SAGE1, PEX1, ACADVL, CPT1B, POLG2, GOLGA2P5, RP11-30H9.1, RP11-318A15.7, SMCO1, CA11, IQCB1, RP11-107K17.2, ZBTB39, PTAR1, CTSZ, FBXO41, IARS1
